Gene set: mometasone furoate CTD 00002293
Species: Homo sapiens
Database: Enrichr library DSigDB
Set type: genes related to a drug: targets, kinase assay hits, perturbation signatures and literature links
Resource: http://tanlab.ucdenver.edu/DSigDB/DSigDBv1.0/

Genes (19):
- ABCB1 (ATP binding cassette subfamily B member 1)
- ABCG2 (ATP binding cassette subfamily G member 2 (JR blood group))
- AR (androgen receptor)
- CFTR (CF transmembrane conductance regulator)
- CSF2 (colony stimulating factor 2)
- CYP2C8 (cytochrome P450 family 2 subfamily C member 8)
- HSPB1 (heat shock protein family B (small) member 1)
- IDH1 (isocitrate dehydrogenase (NADP(+)) 1)
- IL10 (interleukin 10)
- IL1B (interleukin 1 beta)
- NFE2L2 (NFE2 like bZIP transcription factor 2)
- NR1H4 (nuclear receptor subfamily 1 group H member 4)
- NR3C1 (nuclear receptor subfamily 3 group C member 1)
- PGR (progesterone receptor)
- PPP1CA (protein phosphatase 1 catalytic subunit alpha)
- STK33 (serine/threonine kinase 33)
- TDP1 (tyrosyl-DNA phosphodiesterase 1)
- TNF (tumor necrosis factor)
- VCAM1 (vascular cell adhesion molecule 1)
